GO term: 2-oxo-4-hydroxy-4-carboxy-5-ureidoimidazoline decarboxylase activity
Species: Rattus norvegicus
Database: Gene Ontology annotations
Description: Catalysis of the reaction: 5-hydroxy-2-oxo-4-ureido-2,5-dihydro-1H imidazole-5-carboxylate + H+ = S-allantoin + CO2.
Identifier: GO:0051997
Synonyms: 4-(carbamoylamino)-5-hydroxy-2-oxo-2,5-dihydro-1H-imidazole-5-carboxylate decarboxylase activity; OHCU decarboxylase activity
Parent terms: is a carboxy-lyase activity
Aspect: molecular function
Evidence codes: IBA biological aspect of ancestor; IEA electronic annotation; ISO sequence orthology

Genes annotated directly (1):
- Urad (ureidoimidazoline (2-oxo-4-hydroxy-4-carboxy-5-) decarboxylase): enables, IEA; IBA; ISO
